# GOBP_MEMBRANE_REPOLARIZATION_DURING_VENTRICULAR_CARDIAC_MUSCLE_CELL_ACTION_POTENTIAL

Organism: Mus musculus
Source: MSigDB 2026.2.Mm, GO biological process

membrane repolarization during ventricular cardiac muscle cell action potential

Members (13):
Kcne3, Casq2, Kcnq1, Kcne1, Kcne5, Scn2b, Kcnd3, Kcnh2, Dlg1, Kcne4, Kcnj8, Rnf207, Kcne2

Exact source: GO:0098915
